Disease: alcoholic neuropathy
Species: Xenopus tropicalis
Database: Alliance of Genome Resources disease annotations
Description: A condition where damage to the peripheral nervous system (including the peripheral elements of the autonomic nervous system) is associated with chronic ingestion of alcoholic beverages. The disorder may be caused by a direct effect of alcohol, an associated nutritional deficiency, or a combination of factors. Clinical manifestations include variable degrees of weakness; ATROPHY; PARESTHESIAS; pain; loss of reflexes; sensory loss; diaphoresis; and postural hypotension. (From Arch Neurol 1995;52(1):45-51; Adams et al., Principles of Neurology, 6th ed, p1146)
Identifier: DOID:14183
Synonyms: alcoholic axonal neuropathies; Alcoholic Axonal Neuropathy; Alcoholic Neuropathies; Alcoholic Polyneuritides; Alcoholic Polyneuritis; Alcoholic Polyneuropathies
Parent terms: is a polyneuropathy; is a inflammatory and toxic neuropathy; is a Alcohol-Induced Disorders, Nervous System
Evidence codes: IEA electronic annotation

Associated genes (5):
- igf1r (insulin like growth factor 1 receptor): marker via orthology, IEA based on Igf1r (Rno)
- nr3c1 (nuclear receptor subfamily 3 group C member 1): implicated via orthology, IEA based on Nr3c1 (Rno)
- igf2 (insulin like growth factor 2): marker via orthology, IEA based on Igf2 (Rno)
- igf1 (insulin like growth factor 1): marker via orthology, IEA based on Igf1 (Rno)
- grm5 (glutamate receptor, metabotropic 5): marker via orthology, IEA based on Grm5 (Rno)
